Disease: relapsing-remitting multiple sclerosis
Species: Homo sapiens
Database: Alliance of Genome Resources disease annotations
Description: A multiple sclerosis that is characterized by relapse (attacks of symptom flare-ups) followed by remission (periods of recovery). Symptoms may vary from mild to severe, and relapses and remissions may last for days or months. More than 80 percent of people who have MS begin with relapsing-remitting cycles.
Identifier: DOID:2378
Synonyms: Acute Relapsing Multiple Sclerosis; Relapsing-remitting MS; RRMS
Parent terms: is a multiple sclerosis
Evidence codes: IAGP association of genotype and phenotype; IDA direct assay; IEP expression pattern

Associated genes (23):
- ADAMTS14 (ADAM metallopeptidase with thrombospondin type 1 motif 14): implicated, IAGP PMID:15913795
- APOA4 (apolipoprotein A4): marker, IEP PMID:19383442
- CD36 (CD36 molecule (CD36 blood group)): marker, IEP PMID:20855355
- CD80 (CD80 molecule): marker, IEP PMID:21310664
- CHI3L1 (chitinase 3 like 1): marker, IEP PMID:21159721
- CHIA (chitinase acidic): marker, IEP PMID:21159721
- CHIT1 (chitinase 1): marker, IEP PMID:21159721
- CSPG4 (chondroitin sulfate proteoglycan 4): implicated, IDA PMID:10976643
- CTSS (cathepsin S): marker, IEP PMID:21143385
- FAS (Fas cell surface death receptor): implicated, IAGP PMID:15218339
- GRN (granulin precursor): marker, IEP PMID:21613335
- HAVCR1 (hepatitis A virus cellular receptor 1): marker, IEP PMID:15153541
- HSPA8 (heat shock protein family A (Hsp70) member 8): marker, IEP PMID:21824468
- KLC1 (kinesin light chain 1): implicated, IAGP PMID:17999208
- MMP19 (matrix metallopeptidase 19): marker, IEP PMID:11438176
- MMP9 (matrix metallopeptidase 9): marker, IEP PMID:16412833
- NEFH (neurofilament heavy chain): marker, IEP PMID:15222692
- NEFL (neurofilament light chain): marker, IEP PMID:33658322; IEP PMID:30761586
- NOD2 (nucleotide binding oligomerization domain containing 2): implicated, IAGP PMID:20595247
- NOG (noggin): marker, IEP PMID:21111488
- S100B (S100 calcium binding protein B): marker, IEP PMID:12076997
- SERPINE1 (serpin family E member 1): marker, IEP PMID:10739162
- TIMP1 (TIMP metallopeptidase inhibitor 1): marker, IEP PMID:16412833
